GO term: protein import into peroxisome matrix, substrate release
Species: Canis lupus familiaris
Database: Gene Ontology annotations
Description: The process by which the cargo protein is released into the peroxisomal matrix, following translocation across the membrane.
Identifier: GO:0044721
Parent terms: is a protein-containing complex disassembly; part of protein import into peroxisome matrix
Aspect: biological process
Evidence codes: IEA electronic annotation

Genes annotated directly (1):
- PEX14 (peroxisomal biogenesis factor 14): involved in, IEA
